Organism: Rattus norvegicus
Source: Gene Ontology annotations
Aspect: molecular function
Evidence codes: IEA electronic annotation; ISO sequence orthology

Genes annotated directly (1):
- Gltp (glycolipid transfer protein): enables, IEA; ISO

Further genes annotated to more specific terms (5):
Dctn1 Osbpl1a Rab7a Rilp Slc38a9

GO term: lipid sensor activity
Binding to and responding, e.g. by conformational change, to changes in the cellular level of a lipid.
Identifier: GO:0106254
Synonyms: lipid sensing activity
Parent terms: is a molecular sensor activity
Child terms with annotated genes: sterol sensor activity (5)
